Organism: Rattus norvegicus
Source: miEAA, miRWalk GO mature

microRNAs (1):
rno-miR-290

microRNA set: GO0051493 regulation of cytoskeleton organization
